# endothelial cell migration

Organism: Xenopus tropicalis
Source: Gene Ontology annotations
Aspect: biological process
Evidence codes: IBA biological aspect of ancestor; IEA electronic annotation; ISS sequence or structural similarity

The orderly movement of an endothelial cell into the extracellular matrix to form an endothelium.

Genes annotated directly (2):
- loxl2 (lysyl oxidase like 2): acts upstream of or within, ISS
- ptp4a3 (protein tyrosine phosphatase type IVA, member 3): acts upstream of or within, IEA

Genes annotated directly: involved in, IBA (4):
- tgfb1i1 (transforming growth factor beta 1 induced transcript 1)
- s100p (S100 calcium binding protein P)
- plekhg5 (pleckstrin homology and RhoGEF domain containing G5)
- pxn (paxillin)

Further genes annotated to more specific terms (1):
- srf (serum response factor)

Identifier: GO:0043542
Parent terms: is a cell migration
Child terms with annotated genes: blood vessel endothelial cell migration (1)
